Organism: Canis lupus familiaris
Source: Gene Ontology annotations
Aspect: biological process
Evidence codes: IEA electronic annotation; ISS sequence or structural similarity

Genes annotated directly (3):
- CTNNB1 (catenin beta 1): involved in, IEA; ISS
- PXYLP1 (2-phosphoxylose phosphatase 1): involved in, IEA
- TCF7L2 (transcription factor 7 like 2): involved in, IEA

GO term: positive regulation of heparan sulfate proteoglycan biosynthetic process
Any process that increases the rate, frequency or extent of heparan sulfate proteoglycan biosynthesis. Heparan sulfate proteoglycan biosynthetic processes are the chemical reactions and pathways resulting in the formation of the heparan sulfate proteoglycan, which consists of a core protein linked to a heparan sulfate glycosaminoglycan. The heparan sulfate chain is composed of the repeating disaccharide unit beta-(1,4)-N-acetyl-D-glucosamine-alpha-(1,4)-hexuronic acid.
Identifier: GO:0010909
Parent terms: is a regulation of heparan sulfate proteoglycan biosynthetic process; is a positive regulation of proteoglycan biosynthetic process; is a positive regulation of protein O-linked glycosylation
Regulates: positively regulates heparan sulfate proteoglycan biosynthetic process
